Transcription factor: BACH1 (BTB domain and CNC homolog 1)
Species: Homo sapiens
Database: ChEA3 tissue library, other lower GI
Content: genes co-expressed with the factor in samples of this tissue

Co-expressed genes (300):
PCNX1, ATP11B, AGFG1, DENND4C, USP38, ERBIN, SKIL, UBR2, PANK3, DMXL2, DMXL1, SETX, CDK17, BLTP3B, LIN7C, NR3C1, RNF169, FAM135A, SMCHD1, CPD, ARFGEF2, RPS6KA3, DOCK10, AHR, VCPIP1,
USP24, USP32, DSE, SEC24A, CLTC, OTULIN, DIP2B, DOP1A, VPS13A, LPP, APC, UBR1, CTNNB1, CPEB4, ATE1, ARL5A, ACAP2, EEIG2, FNIP1, NEK7, HECA, TRIP12, MBNL3, ZNF407, WASHC4,
ARHGAP5, HYCC1, ARHGAP12, PRR14L, GPRIN3, LCOR, GNA13, ARFGEF1, ZC3H12C, USP15, RAB8B, ROCK2, JMJD1C, STAG1, SOS2, FGD6, ATP7A, NRIP1, ICE1, SGMS1, ALS2, CAMK2D, ZNF106, BLTP1, RLIM,
MKLN1, SLC35F5, RAPGEF2, SNX13, ANO6, PPP1R15B, CYRIB, FOXN2, RLF, RAB3GAP2, TRAPPC8, PCGF5, JAK2, WDR7, TRPM7, MED13, NBAS, FEM1B, PARP14, BIVM-ERCC5, KIF5B, HIPK1, DENND4A, SPG11, DPYD,
DNAJC3, DNAJC13, TRAPPC11, CBL, DYRK1A, RGPD8, LYST, N4BP2, PDE4D, APOL6, SPRED1, RP11-225N10.3, ZZZ3, TTC39B, ZBED6, RAPGEF6, MBNL1, PGM2, SSH2, RICTOR, BMP2K, EPG5, ATG2B, PLXDC2, REEP3,
LNPEP, DICER1, MAPK14, ARID2, TBL1XR1, SEC23A, UBR3, APAF1, CAND1, MORC3, SELENOI, PPP6R3, SP1, DOCK4, CRYBG3, RB1CC1, SLC2A13, KIF1B, ZNF91, WAPL, BIRC6, MCTP1, EDEM3, MYCBP2, STX7,
MPP7, RELL1, ATP8B4, PICALM, PLOD2, NCKAP1, CYLD, PDS5A, BRWD3, LRPPRC, ATP2B1, RHOT1, TGFBR1, NIPBL, BMPR2, FAT1, DST, OPA1, DDX60L, LCORL, CNOT1, SNX18, GAB1, CEP350, RAPGEF5,
PIK3CA, SCYL2, ZNF518B, BMPR1A, AP5M1, EFR3A, SCAF8, CNOT6L, DENND5B, KDM4C, ZDBF2, COPB1, CAB39, MAP2K4, RALGAPA1, PGAP1, MCMBP, RAP2A, ECPAS, EXOC2, MAN2A1, GNAI3, PIK3R4, RMND5A, VAPA,
SETD2, NR2C2, FBXL4, CHD1, PAG1, MUSK, SNX2, PHF3, KBTBD2, IL1RAP, DDX60, ATP6V1C1, DTX3L, TPP2, RAB22A, KDM7A, DOCK2, GDAP2, HERC1, LMBRD2, B3GALT2, GNB4, ZBTB34, UGCG, AQR,
KCTD20, LRRK2, STAG2, ARL5B, NCOA2, PJA2, MAN1A1, NF1, STRN, CCNG1, NCOA4, ASCC3, MAPK1, ASH1L, AOAH, ZNF800, RABEP1, ZNF189, ENTPD7, MARCHF1, MYO1B, KLHL5, PELI2, ATAD2B, PIK3C2A,
ZNF644, ANKIB1, CSDE1, LRBA, GAPVD1, CCDC50, ZNF148, VPS35, UBE4A, NECTIN3, RELCH, KIF13A, FBXO38, INPP4A, RC3H1, LPGAT1, EIF4B, ITPRID2, SMAD2, ITPR1, PROX1, PARP8, GALNT1, SLMAP, EPC2,
SPAST, DENND11, LY75-CD302, CUL3, AGTPBP1, RP11-272L13.4, ZFYVE26, HEATR5B, USP34, ZFX, ATF6, KLHL15, RGPD6, KPNA4, CD47, KITLG, FBXO30, EML4, STEAP2, LBR, RBM15, ACTR3, BRAF, SERINC1, AC013264.1
